Phenotype: liver and biliary system
Species: Danio rerio
Database: ZFIN single-gene phenotypes, by affected structure or process
Description: System responsible for the production and movement of bile.
Identifier: ZFA:0000036
Parent terms: is a anatomical system
Child terms with annotated genes: liver (553); liver primordium (12); gall bladder (30); hepatic duct (18); cystic duct (2)
Aspect: zebrafish anatomy
Further genes annotated only to more specific terms: 549

Genes whose perturbation gives this phenotype (19):
- atp6ap2 (ATPase H+ transporting accessory protein 2): (morphology) atp6ap2<p250/p250> (AB/TU) ZDB-PUB-120404-16
- cay: (morphology) cay<p252/p252> (AB/TU) ZDB-PUB-120404-16
- cdk5r1a (cyclin dependent kinase 5, regulatory subunit 1a (p35)): (decreased functionality) cdk5r1a<lri58/lri58>; um14Tg ZDB-PUB-170720-3
- cnr1 (cannabinoid receptor 1): (spatial pattern) um14Tg + MO5-cnr1 ZDB-PUB-160218-3
- cnr2 (cannabinoid receptor 2): (spatial pattern) um14Tg + MO2-cnr2 ZDB-PUB-160218-3
- ephb3b (eph receptor B3b): (has extra parts of type duct) ephb3b<nim27/nim27> ZDB-PUB-191121-3
- furinb (furin, paired basic amino acid cleaving enzyme b): (spatial pattern) furinb<s741/s741>; um14Tg/um14Tg ZDB-PUB-220827-35; (spatial pattern) furinb<s741/s741>; s939Tg/s939Tg; um14Tg/um14Tg ZDB-PUB-220827-35; (endoplasmic reticulum dilated) furinb<s741/s741> ZDB-PUB-220827-35; 5 more
- gin10: (neoplastic) gin10<kc10/+> ZDB-PUB-060816-4
- jag1a (jagged canonical Notch ligand 1a): (decreased functionality) AB + MO7-jag1a ZDB-PUB-230601-32; (decreased functionality) AB + MO6-jag1a ZDB-PUB-230601-32
- jag1b (jagged canonical Notch ligand 1b): (decreased functionality) AB + MO9-jag1b ZDB-PUB-230601-32; (decreased functionality) AB + MO3-jag1b ZDB-PUB-230601-32
- kdsr (3-ketodihydrosphingosine reductase): (blood vessel fatty) kdsr<muz106/muz106> (AB/TU) ZDB-PUB-190206-8
- man1a2 (mannosidase, alpha, class 1A, member 2): (disconnected) s939Tg + MO1-man1a2 ZDB-PUB-201120-132
- onecut1 (one cut homeobox 1): (decreased functionality) WT + MO1-onecut1 ZDB-PUB-041004-5; (decreased functionality) WT + MO2-onecut1 ZDB-PUB-041004-5; (morphology) WT + MO1-onecut1 ZDB-PUB-051116-1
- prickle1a (prickle homolog 1a): (intrahepatic bile duct decreased amount) WT + MO4-prickle1a ZDB-PUB-110119-7; (bile ductule increased amount) WT + MO4-prickle1a ZDB-PUB-110119-7
- rou: (morphology) rou<p251/p251> (AB/TU) ZDB-PUB-120404-16
- snapc4 (small nuclear RNA activating complex, polypeptide 4): (decreased functionality) WT + MO1-snapc4 ZDB-PUB-120111-24; (decreased functionality) snapc4<s445/s445>; s854Tg ZDB-PUB-120111-24; (decreased functionality) WT + MO2-snapc4 ZDB-PUB-120111-24
- vps33b (VPS33B late endosome and lysosome associated): (epithelial cell structure) WT + MO2-vps33b ZDB-PUB-051116-1; (morphology) WT + MO2-vps33b ZDB-PUB-051116-1; (cytoplasm composition) WT + MO2-vps33b ZDB-PUB-051116-1
- vps51 (VPS51 subunit of GARP complex): (malformed) vps51<p9emcf/p9emcf> ZDB-PUB-111021-6
- wwtr1 (WW domain containing transcription regulator 1): (absent) wwtr1<mw49/mw49> ZDB-PUB-200524-5
